sequence-specific double-stranded DNA binding (GO:1990837)
Saccharomyces cerevisiae, YeastEnrichr library GO Molecular Function 2018

Set type: genes annotated to a Gene Ontology molecular function

Genes (61):
- SNF6 (Snf6p)
- SNF2 (SWI/SNF catalytic subunit SNF2)
- MCM10 (Mcm10p)
- ORC2 (origin recognition complex subunit 2)
- HSP60 (chaperone ATPase HSP60)
- ORC3 (origin recognition complex subunit 3)
- ISW1 (chromatin-remodeling ATPase ISW1)
- CDC45 (DNA replication initiation factor CDC45)
- CSE4 (centromeric DNA-binding histone H3-like protein CSE4)
- SLD2 (Sld2p)
- ISW2 (DNA translocase)
- SPT4 (transcription elongation factor SPT4)
- PHO4 (phosphate-sensing transcription factor PHO4)
- BMH2 (14-3-3 family protein BMH2)
- BMH1 (14-3-3 family protein BMH1)
- TOF2 (Tof2p)
- SKP1 (SCF ubiquitin ligase subunit SKP1)
- CBF1 (Cbf1p)
- SIR3 (chromatin-silencing protein SIR3)
- ABF1 (DNA-binding protein ABF1)
- SMC2 (condensin subunit SMC2)
- ADE12 (adenylosuccinate synthase)
- MCM6 (MCM DNA helicase complex subunit MCM6)
- BRE1 (E3 ubiquitin-protein ligase BRE1)
- MCM2 (MCM DNA helicase complex subunit MCM2)
- NET1 (Net1p)
- MCM3 (MCM DNA helicase complex subunit MCM3)
- CDC53 (cullin CDC53)
- CNN1 (centromere-binding protein CNN1)
- FKH1 (forkhead family transcription factor FKH1)
- CBF2 (Cbf2p)
- RRN5 (Rrn5p)
- TAH11 (Tah11p)
- MSH3 (mismatch repair protein MSH3)
- MCM4 (MCM DNA helicase complex subunit MCM4)
- DBF4 (protein serine/threonine kinase activating protein DBF4)
- ORC4 (origin recognition complex subunit 4)
- MCM7 (DNA replication licensing factor MCM7)
- CTF13 (Ctf13p)
- WIP1 (Wip1p)
- SUM1 (Sum1p)
- POL5 (DNA-directed DNA polymerase)
- ORC1 (origin recognition complex subunit 1)
- RAD53 (serine/threonine/tyrosine protein kinase RAD53)
- SMC1 (cohesin subunit SMC1)
- DAT1 (Dat1p)
- CHD1 (chromatin-remodeling ATPase CHD1)
- POL1 (DNA-directed DNA polymerase alpha catalytic subunit POL1)
- CDC5 (polo kinase CDC5)
- CLF1 (Clf1p)
- MIF2 (Mif2p)
- MCM5 (MCM DNA helicase complex subunit MCM5)
- ARG80 (Arg80p)
- CEP3 (Cep3p)
- FKH2 (forkhead family transcription factor FKH2)
- RRN3 (rDNA-binding RNA polymerase I transcriptional factor)
- MCM1 (transcription factor MCM1)
- DIA2 (DNA-binding SCF ubiquitin ligase subunit DIA2)
- ORC5 (origin recognition complex subunit 5)
- ORC6 (origin recognition complex subunit 6)
- CDC6 (AAA family ATPase CDC6)
